Set: GOBP_ENDOPLASMIC_RETICULUM_MEMBRANE_ORGANIZATION
Species: Homo sapiens
Database: MSigDB 2026.2.Hs, GO biological process
Description: endoplasmic reticulum membrane organization
Exact source: GO:0090158

Members (16):
- RTN4 (reticulon 4)
- RTN1 (reticulon 1)
- ATL2 (atlastin GTPase 2)
- STEEP1 (STING1 ER exit protein 1)
- RTN2 (reticulon 2)
- REEP5 (receptor accessory protein 5)
- STX18 (syntaxin 18)
- LPCAT3 (lysophosphatidylcholine acyltransferase 3)
- VCPIP1 (valosin containing protein interacting protein 1)
- ATL3 (atlastin GTPase 3)
- VAPB (VAMP associated protein B and C)
- TRDN (triadin)
- BNIP1 (BCL2 interacting protein 1)
- RTN3 (reticulon 3)
- ARL6IP1 (ARL6 interacting reticulophagy regulator 1)
- ATL1 (atlastin GTPase 1)
